Relations of Homo sapiens PRR7 in curated interaction databases, through Pathway Commons

PRR7 interacts with HNRNPH1 (BioGRID) [PMID 26760575]; NEDD4 (IntAct/BioGRID) [PMID 33961781, 35044719]; YAP1 (IntAct/BioGRID) [PMID 35044719]; ZNF785 (IntAct/BioGRID) [PMID 21988832].
PRR7 is in a complex with FBXW7 (CORUM) [PMID 27458189]; JUN (CORUM) [PMID 27458189].